GO0031146 scf dependent proteasomal ubiquitin dependent protein catabolic process
Homo sapiens, miEAA, miRWalk GO mature

microRNAs (36):
hsa-miR-615-3p, hsa-miR-107, hsa-miR-25-3p, hsa-miR-590-3p, hsa-miR-320a-3p, hsa-miR-503-5p, hsa-miR-223-3p, hsa-let-7c-5p, hsa-miR-103a-3p, hsa-miR-98-5p, hsa-miR-148b-3p, hsa-miR-424-5p, hsa-miR-130b-3p, hsa-miR-27b-3p, hsa-miR-17-5p, hsa-miR-101-3p, hsa-miR-215-5p, hsa-miR-423-5p, hsa-miR-92b-3p, hsa-miR-192-5p, hsa-miR-1301-3p, hsa-miR-324-3p, hsa-miR-186-5p, hsa-miR-18a-3p, hsa-miR-27a-3p,
hsa-miR-340-5p, hsa-miR-151a-5p, hsa-miR-197-3p, hsa-miR-450a-5p, hsa-miR-331-3p, hsa-miR-93-5p, hsa-miR-92a-3p, hsa-let-7b-5p, hsa-miR-128-3p, hsa-miR-100-5p, hsa-miR-16-5p
